Disease: salpingitis
Species: Danio rerio
Database: Alliance of Genome Resources disease annotations
Description: A fallopian tube disease that is characterized by inflammation of the fallopian tube.
Identifier: DOID:5733
Synonyms: salpingitides
Parent terms: is a pelvic inflammatory disease; is a fallopian tube disease
Evidence codes: IEA electronic annotation

Associated genes (1):
- cftr (CF transmembrane conductance regulator): marker via orthology, IEA based on CFTR (Hsa), Cftr (Rno)
